GO term: type 1 angiotensin receptor binding
Species: Homo sapiens
Database: Gene Ontology annotations
Description: Binding to a type 1 angiotensin receptor.
Identifier: GO:0031702
Synonyms: AT1 receptor binding
Parent terms: is a angiotensin receptor binding
Aspect: molecular function
Evidence codes: IEA electronic annotation; IPI physical interaction

Genes annotated directly (5):
- JAK2 (Janus kinase 2): enables, IEA
- ARAP1 (ArfGAP with RhoGAP domain, ankyrin repeat and PH domain 1): enables, IEA
- AGT (angiotensinogen): enables, IPI with AGTR1 PMID:1378723
- BDKRB2 (bradykinin receptor B2): enables, IPI with AGTR1 PMID:10993080
- EDNRB (endothelin receptor type B): enables, IEA
